# detection of stimulus involved in sensory perception

Organism: Homo sapiens
Source: miEAA, miRPathDB GO Biological process mature

microRNAs (1):
- hsa-miR-335-5p
